X-linked nephrolithiasis type I
Rattus norvegicus, Alliance of Genome Resources disease annotations

A renal tubular transport disease characterized by proximal renal tubular reabsorptive failure, hypercalciuria, nephrolithiasis, and renal insufficiency with absence of rickets that has material basis in hemizygous or homozygous mutation in the CLCN5 gene on chromosome Xp11.23.

Identifier: DOID:0111798
Synonyms: Nephrolithiasis 1; NEPHROLITHIASIS, X-LINKED RECESSIVE; Nephrolithiasis, X-Linked Recessive, Type 1; NPHL1; Urolithiasis, X-Linked Recessive, Type 1; X-linked nephrolithiasis with renal failure
Parent terms: is a X-linked recessive disease; is a calcium oxalate nephrolithiasis; is a kidney failure; is a renal tubular transport disease
Evidence codes: IEA electronic annotation

Associated genes (1):
- Clcn5 (Cl-/H+ antiporter 5): implicated via orthology, IEA based on CLCN5 (Hsa)
